Pathway: pentose and glucuronate interconversion pathway
Species: Homo sapiens
Database: Rat Genome Database Pathway Ontology annotations
Description: The series or metabolic reactions involved in the interconversions of the monosaccharide pentose and glucuronate, the salts or esters of glucuronic acid, as depicted in the KEGG diagram.
Identifier: PW:0000188
Parent terms: is a carbohydrate metabolic pathway
Evidence codes: IEA electronic annotation

Genes annotated directly: IEA from KEGG (32):
RPE GUSB KL UGT2A1 UGT1A4 UGT2B11 AKR1B1 ALDH3A2 DHDH UGT1A9 UGP2 UGT1A5 UGT2B7 UGT2B17 UGT1A10 UGDH ALDH1B1 UGT2A3 UGT2A2 UGT1A1 UGT2B10 CRYL1 UGT2B28 UGT2B4 UGT2B15
DCXR UGT1A6 UGT1A3 ALDH2 UGT1A8 UGT1A7 XYLB
